Organism: Homo sapiens
Source: miEAA, miRPathDB Reactome mature

microRNAs (1):
- hsa-miR-1825

microRNA set: Surfactant metabolism
